Gene set: MP_ABNORMAL_SCLERA_MORPHOLOGY
Species: Mus musculus
Database: MSigDB 2026.2.Mm, Mammalian Phenotype Ontology
Description: any structural anomaly of the fibrous, outer envelope of the eyeball, covering it entirely excepting the segment covered anteriorly by the cornea
Exact source: MP:0002698

Members (10):
- Adora2a (adenosine A2a receptor)
- Cyp4v3 (cytochrome P450, family 4, subfamily v, polypeptide 3)
- Fmod (fibromodulin)
- Lum (lumican)
- Naglu (alpha-N-acetylglucosaminidase (Sanfilippo disease IIIB))
- Otx2 (orthodenticle homeobox 2)
- Prss56 (serine protease 56)
- Rxra (retinoid X receptor alpha)
- Serpinc1 (serine (or cysteine) peptidase inhibitor, clade C (antithrombin), member 1)
- Stra6 (stimulated by retinoic acid gene 6)
